Organism: Homo sapiens
Source: Enrichr library Orphanet Augmented 2021
Set type: genes associated with a disease
Resource: http://www.orphadata.org/

Genes (102):
SMARCD2, TNRC18, CSNK1G2, ARHGEF18, RPS6KA4, ANKRD13D, MAN2B1, OS9, CTBP1, FRAT1, EHBP1L1, TRIM8, MTMR3, ATXN7L3, EML3, ZSWIM8, RXRA, MSL1, SUN2, UBXN6, ZNF646, MAP3K3, ZBTB7B, UPF1, STK11,
NUMA1, TYK2, RGL2, MXD4, OGFR, ZBTB22, GNB2, LRP10, NADK, SLC38A10, PKN1, DBNL, PPP1R9B, PHF2, CICP14, SEPTIN9, LEMD2, GRK2, ARAP1, CSK, ZER1, FBH1, PICALM, CTDSP2, WDR81,
CENPB, GRAMD4, PARP10, SBNO2, WDTC1, ERGIC1, INPPL1, MYO9B, AKT1, TBC1D14, CHPF2, FBRS, MYH9, RNPEPL1, CTDSP1, RNF31, PPP1R12C, MKNK2, TAOK2, ARRDC1, SLC12A9, GAK, PHC2, KHNYN, ZNF316,
PTEN, DGKQ, ZZEF1, ZDHHC18, SH3BP5L, BTBD2, UNC93B1, MCL1, FKBP8, LDB1, FAM53B, RARA, ZDHHC7, ZNF710, RETREG2, DNM2, XPO6, TRAPPC14, WBP1L, TLN1, NBEAL2, FAM120A, GNAI2, GUCD1, TBC1D2B,
TSC22D4, ABHD17A

Gene list: Proteus syndrome ORPHA:744
